Disease: Ritscher-Schinzel syndrome
Species: Rattus norvegicus
Database: Alliance of Genome Resources disease annotations
Description: A syndrome characterized by craniofacial (prominent occiputal and forehead, hypertelorism, ocular coloboma, cleft palate), cerebellar (Dandy-Walker malformation, cerebellar vermis hypoplasia) and cardiac (tetralogy of Fallot, atrial and ventricular septal defects) anomalies.
Identifier: DOID:0060565
Synonyms: 3C syndrome; CCC dysplasia; craniocerebellocardiac dysplasia; Dandy-Walker-like malformation with atrioventricular septal defect; RTSC
Parent terms: is a monogenic disease; is a atrial heart septal defect; is a Dandy-Walker syndrome; is a Multiple Abnormalities; is a Craniofacial Abnormalities
Child terms with annotated genes: Ritscher-Schinzel syndrome 1 (1); Ritscher-Schinzel syndrome 2 (1)
Evidence codes: IEA electronic annotation

Associated genes (2):
- Dpysl5 (dihydropyrimidinase-like 5): implicated via orthology, IEA based on DPYSL5 (Hsa)
- Vps35l (VPS35 endosomal protein sorting factor like): implicated via orthology, IEA based on VPS35L (Hsa), Vps35l (Mmu)

Further genes annotated to more specific terms (2):
- Ccdc22 (CCC complex scaffolding subunit CCDC22)
- Washc5 (WASH complex subunit 5)
